Organism: Rattus norvegicus
Source: Gene Ontology annotations
Aspect: molecular function
Evidence codes: IBA biological aspect of ancestor; IDA direct assay; IEA electronic annotation; IPI physical interaction; ISO sequence orthology; ISS sequence or structural similarity

Genes annotated directly (20):
- Nos3: enables, IPI with Nos2 PMID:15858215
- Dnm3 (dynamin 3): enables, IDA PMID:21490139
- Dnm1 (dynamin 1): enables, IPI with Nos3 PMID:21490139
- Calm2 (calmodulin 2): enables, IDA PMID:20529840; IEA
- Nos2: enables, IPI with Nos3 PMID:15858215
- Cdh2 (cadherin 2): enables, IPI with Nos2 PMID:15858215; IPI with Nos3 PMID:15858215
- Ctnnb1 (catenin beta 1): enables, IPI with Nos2 PMID:15858215; IPI with Nos3 PMID:15858215
- Camk2d (calcium/calmodulin-dependent protein kinase II delta): enables, IPI with Nos2 PMID:17293490
- Dnm2 (dynamin 2): enables, IDA PMID:21490139
- C13h1orf226 (similar to human chromosome 1 open reading frame 226): enables, IEA
- Calm1 (calmodulin 1): enables, IDA PMID:20529840; IEA
- Calm3 (calmodulin 3): enables, IDA PMID:20529840; IEA
- AABR07013776.1: enables, IEA
- Cav1 (caveolin 1): enables, IPI with Nos3 PMID:17277024; ISO
- Actb (actin, beta): enables, ISO
- Cd74 (CD74 molecule): enables, ISS; ISO
- Scn5a (sodium voltage-gated channel alpha subunit 5): enables, ISO
- Nos1ap: enables, IPI with Nos1 PMID:11086993; IPI with Nos1 PMID:11867766; IDA PMID:9459447; IBA; 2 more
- Sox2 (SRY-box transcription factor 2): enables, IPI with Nos1 PMID:26607632
- Cav3 (caveolin 3): enables, IPI with Nos3 PMID:15007069; IPI with Nos3 PMID:17123860

Genes annotated directly: enables, IEA; ISO (4):
Snta1, Dmd, Atp2b4, Slc6a4

GO term: nitric-oxide synthase binding
Binding to nitric-oxide synthase.
Identifier: GO:0050998
Synonyms: NOS binding
Parent terms: is a enzyme binding
